# compound eye corneal lens morphogenesis

Organism: Drosophila melanogaster
Source: Gene Ontology annotations
Aspect: biological process
Evidence codes: IMP mutant phenotype

The process in which the anatomical structures of the compound eye corneal lens are generated and organized.

Genes annotated directly (1):
- ttk (tramtrack): involved in, IMP PMID:20003234

Identifier: GO:0048750
Parent terms: is a anatomical structure morphogenesis; part of compound eye morphogenesis; part of compound eye corneal lens development
